Set: ANAPC2
Species: Homo sapiens
Database: Harmonizome dataset Pathway Commons Protein-Protein Interactions
Description: anaphase promoting complex subunit 2. A large protein complex, termed the anaphase-promoting complex (APC), or the cyclosome, promotes metaphase-anaphase transition by ubiquitinating its specific substrates such as mitotic cyclins and anaphase inhibitor, which are subsequently degraded by the 26S proteasome. Biochemical studies have shown that the vertebrate APC contains eight subunits. The composition of the APC is highly conserved in organisms from yeast to humans. The product of this gene is a component of the complex and shares sequence similarity with a recently identified family of proteins called cullins, which may also be involved in ubiquitin-mediated degradation. [provided by RefSeq, Jul 2008] (NCBI Entrez Gene Database, 29882)
Link: http://www.ncbi.nlm.nih.gov/gene/29882
Set type: interacting protein
Association: protein-protein associations from low-throughput or high-throughput protein-protein interaction data
Measurement: association by data aggregation

Genes (738):
KHDRBS1 MCM6 HBS1L AHCTF1 SF3A3 EXOC5 PSMC3 CCNC SNRNP200 HIRA BRD2 RBM4 MTA2 FECH PARVA ANAPC10 CCNB1 CDC26 POLR2F MELK ZNF638 NCAPH PKN2 RBM39 PFKM
RACGAP1 MATR3 ANAPC5 SNRPD3 DMAP1 POLR2C HUWE1 ARGLU1 PSMD10 MED15 ILF2 ANAPC11 HSP90B1 RAD18 TUBA4A CDK8 CNOT3 TNPO1 ANAPC4 RANBP2 PRP4K SF3A2 CAPZA1 MED19 DTYMK
ARFIP1 EIF4A1 MED13L MED14 ANXA8 TMOD3 ANXA7 BAZ1A MCM7 PSMB4 SNAPC4 PSMC4 DNAJA1 PARVB ARRB2 SF3B2 DSP PRPF19 PSIP1 CDKN1C MED9 LRRC40 HSPA6 SART1 SCYL2
SRRM1 ACTR3 EDC4 SPEN TPR TMPO NOP56 RNF130 SMARCB1 CDC5L PLRG1 DRG1 GMPS POLR2L DDX42 MAD2L1 CPSF7 PDIA6 DDX17 HAUS7 PKMYT1 PSMB8 RALY DNM1L UBE2C
CNOT1 UMPS ERAL1 SF3B1 ARCN1 SF3A1 ANLN PKM ZBTB7C EHD1 ORC3 FANCD2 HDAC1 COPB1 SF3B3 CSTF3 SMARCC1 GCN1 EPHA4 TUBGCP4 UBE2D1 MED18 TBL1XR1 CDKN2AIP EZR
TLN2 AFF4 PSMD13 RAVER1 NFKB2 RBBP7 UBTF DYNC1H1 PTBP3 SUMO1 CSE1L SKP1 BTAF1 EIF4G2 SRSF1 NPM1 SMARCAD1 ANAPC1 MED4 TRIM28 NOC4L KIF2C TRIP13 AHNAK TRIM21
RUVBL1 POLR2A RNF34 GTF3C5 DIDO1 TYSND1 SRP54 TUBB4B PSMD5 TIAL1 SSBP1 MED6 PSMF1 RTCB PGK1 EXOC7 NCOR1 UBC HNRNPH1 EIF5B TCP1 UBE2N GOLGB1 RANGAP1 FOLR1
MIS12 NEXN CPS1 GNB2 CDC23 CDKN1A GNAI2 MPP2 VPS51 EIF4A3 NACC1 HSPA5 HSPA9 INTS8 PNN NOP58 SMARCD1 STK24 DDX39B PSMB7 UCHL5 NSF KNL1 PSTPIP1 DNM2
CCT7 ELL2 U2AF1 CDK5 PELO FBL BZW1 SNX12 SMC3 RBBP5 NBN CAPZA2 PSMA6 CDK17 SKP2 UPF1 CDC73 HSPB1 VPS33A GAPDH SNRNP70 POLR1C KPNA2 PSMD9 SMN2
PSMB10 MSH2 POLR2D MED29 MED31 ARHGEF1 ERCC1 MED7 PRPF6 CCT4 ACIN1 MED12 NSUN2 DDX21 PPM1D EXOSC10 PMF1 MED28 MYBBP1A UNC45A PPP1R12A MYO15B IDH3A TP53BP1 PSMD3
PSMA1 PFKP DDX31 PSMD14 XPNPEP3 CKAP5 TWF1 RFX5 RPS6KB2 HELLS BRD8 HNRNPA1L2 MED22 SFI1 FHOD1 HSPD1 CDKN1B FASN FUS IQGAP1 ACTB ARHGEF2 NOLC1 MCM4 MDN1
GNB1 PPIG LYAR CCT3 RFC3 SIN3A HSPA1L RPS13 SUPT16H CHEK1 GULP1 MSH6 MRE11 CCNO HNRNPU UBL4A USP10 TANC2 GRIA1 EIF3B GATAD2A MACF1 KIF4A ZWINT CDC27
LRRC1 TPX2 ASAH1 UBE2M SMARCC2 DDB1 AFG2A SPECC1 PAK4 TSG101 PSMC1 BRD7 DDX50 BID PSMD11 MAP7 LIMS1 TRRAP EIF3K SNRPA1 COPS5 SEC24C IST1 ELP1 CTNNA1
SNRNP40 ORC2 FANCI OXSR1 BSG CAPG EIF3H POLR2I CDK9 PPFIA1 SMC1A RXRB TUBA1C PPIA POLR2J SSUH2 DYNC1LI1 HSP90AB1 WDR18 RBM7 NUDT21 TRMT1L WDR33 MAGEB2 ESPL1
NUP107 MISP UBR5 TAF5L KANSL1 HCFC1 IPO4 VIM EIF3I RPL13 UBA5 ANXA11 MED26 HNRNPF PSMA3 SFPQ NSUN5 KIF11 EWSR1 SEPTIN9 BUB3 CLASP1 CORO1C CDC25C SUGT1
PDLIM7 RPL24 MDM2 BAG2 POLR2E PRPF3 SMARCE1 HDLBP FBXO2 EIF3E CKS1B MED24 HDAC2 SNRPD1 ANAPC15 DDX19B SNX2 LENG9 XRN2 RPLP0 COPB2 BRD4 SPC24 IDE CTNND1
PSMA7 MDC1 DEPDC7 RSL1D1 PPP1CA TUBB RAD50 CDK19 CDC16 GEMIN4 NUP155 PCBP1 SUCLA2 TARDBP GRB2 EFTUD2 INTS3 RFX1 POLR3D USP24 EXOC4 PPP2R1A YWHAE POLR3E DOCK8
TNFAIP2 KDM1A TRUB1 ERCC6L GTF2I THAP1 PSMD7 EHD4 HIC2 PSME2 NINL FZR1 STAT3 COPG2 SVIL TRAP1 U2SURP WEE1 RNF17 PSMA4 BUB1 MED23 NDC80 CWC15 DCTN2
PTBP1 NUDC MED12L SPRR2B MED21 NF1 NONO SRSF4 GNB4 PSME3 ARID1A GPS2 AAR2 DIAPH1 ZBTB9 INTS6 POLR2H SPTBN2 RBMX CHD8 THRAP3 FERMT1 EIF2S3 MTREX MED16
ENAH PRPF8 POLD1 ROCK2 PSMC5 MARK2 NUMA1 POLR2B LMNA CREBBP HSP90AA1 GSDME ELF2 SPRR2A SHROOM3 EEF1A1 TAF15 KPNB1 SNRPA HNRNPA2B1 XPO5 WRNIP1 MAGEE2 MED8 NRG1
PLK1 CCNB2 NUP93 PSMD8 HLTF RBBP4 CMSS1 SOX2 PSMB2 KIF24 HOMER1 HNRNPA1 RBM45 PSMD2 YLPM1 RUVBL2 FAF1 CA2 PLEC KIF21A NCAPD2 U2AF2 DDX3X PCNT CPSF2
DDX20 ETF1 EIF2B4 DDX52 HIP1R EPPK1 DNALI1 UBE2S PRCC HSPA8 SMAD2 SYMPK PSMB1 CNOT10 MED25 CCT6A GEMIN6 PHF8 SMARCA5 CCNA2 DSN1 USP39 ANAPC16 SMCHD1 TRIM29
PTTG1 CKS2 LUC7L3 MED11 HNRNPM ZNF281 LAS1L BUB1B USO1 SHC1 FBXO5 CUL1 MED20 NRF1 EIF3A UFD1 PHGDH LRWD1 RFC5 UBN1 EIF3G CCT5 IPO7 TUBGCP2 MED30
NIBAN2 EIF2D RPL22 RNPS1 DDX5 EIF4A2 PPL ARF4 TUBGCP3 PCBP2 SPC25 CCT8 ELAVL1 PSMA5 ANXA8L1 COPA CARD10 ACTR1A CTSB RCOR1 AKAP8 PALM2AKAP2 TTN SNRPE NAT10
SREK1 NOL8 GNAS ADNP YEATS4 BCAS2 CHD9 IPO5 ITPK1 CHD1L DYNC1LI2 INTS1 MYH9 EPB41L3 BCLAF1 MAP2K4 HOMER3 EIF3C PSMA2 EXOC2 ANXA4 MED27 PSMB5 SPRR2E TLN1
PUM1 CDK1 RNF32-DT FEN1 PSMD4 SCAF8 SNW1 TCOF1 CPSF3 TUBG1 SERPINB5 COPG1 UPF2 RPL31 SPTAN1 MED10 PSME1 SENP3 RB1 PSMD12 GMNN PSMD6 GNB3 SMC2 HDAC6
CDC20 CNOT12 AURKB NEK2 MTA3 PRKDC ACTL6A EIF3D SCRIB ZC3HC1 NIPBL RPAP2 ACTR2 EPS8L2 PARP1 SETX RRM2 GTPBP1 MED17 MVP PSMC2 SRP72 PSMA8 PICALM MAP2K7
DDX47 OSBPL3 EIF3F CHERP SPTBN1 SEC23A SRP68 ETV6 VPS36 RFC2 POLR2G PSMB6 AP1B1 SMC4 RIF1 SRSF3 ANAPC7 ANAPC13 EHMT1 DDX19A PSMD1 ECT2 PSTPIP2 UBR4 RFC4
HNRNPC DDX39A SRSF7 IPO9 STAG2 DDX41 EP300 PTBP2 MAD1L1 GDI2 NSL1 TJP1 TYMP ABCF3 SEH1L ABCF1 PSMB9 NELFB PSME4 STAB1 RBM17 CCT2 EIF3L PSMC6 MED13
GTF3C2 NUF2 DOCK5 LMO7 HNRNPK PSMB3 DDX6 HSPA12A ZCCHC10 RPS6KA4 CLINT1 VPS33B MED1
